Organism: Mus musculus
Source: TFLink, small- and large-scale evidence

Targets (1):
Bglap2

Transcription factor: Ifi204 (interferon activated gene 204)
